Organism: Bos taurus
Source: Gene Ontology annotations
Aspect: cellular component
Evidence codes: IBA biological aspect of ancestor; IEA electronic annotation; ISS sequence or structural similarity

Genes annotated directly (8):
- EVC2: is active in, IBA | located in, IEA
- BBIP1 (BBSome interacting protein 1): is active in, IBA | located in, IEA
- EFCAB7 (EF-hand calcium binding domain 7): is active in, IBA | located in, IEA
- SCNN1A (sodium channel epithelial 1 subunit alpha): located in, ISS; IEA
- TMEM231 (transmembrane protein 231): is active in, IBA | located in, ISS; IEA
- ARL13A (ADP ribosylation factor like GTPase 13A): is active in, IBA
- SEPTIN2 (septin 2): located in, ISS; IEA
- TMEM17 (transmembrane protein 17): located in, ISS; IEA

Genes annotated directly: located in, IEA (33):
ADCY3, ARL6, BBS1, BBS2, BBS4, BBS5, BBS9, CNGA2, CNGA4, DRD1, DRD2, DRD5, EHD1, EPS15, EVC, FFAR4, GPR157, GPR161, GPR37L1, GPR88, GRK2, MC4R, MCHR1, MICALL1, MOSMO,
MXRA8, PKD2, PKD2L1, PTCH1, SMO, SNAP29, SSTR3, UMOD

Further genes annotated to more specific terms (18):
PDE6C CNGB1 PDE6A RHO CDHR1 PDE6G PDE6B GNAT3 GUCY2D GUCA1A GNAT2 RDH8 ANK3 GNAT1 PDE6D PROM1 PRCD PDE6H

GO term: ciliary membrane
The portion of the plasma membrane surrounding a cilium.
Identifier: GO:0060170
Synonyms: cilial membrane; cilium membrane
Parent terms: is a cell projection membrane; is a bounding membrane of organelle; part of cilium
Child terms with annotated genes: ciliary pocket membrane (2); photoreceptor outer segment membrane (18); non-motile cilium membrane (8); cone photoreceptor disc membrane (3)
